# Coloboma of iris

Organism: Homo sapiens
Source: Enrichr library Rare Diseases GeneRIF Gene Lists
Set type: genes associated with a disease
Resource: https://www.ncbi.nlm.nih.gov/gene/about-generif

Genes (22):
PUF60, SALL2, PAX6, ZIC5, SOX2, RBP4, CRYGD, MTOR, YAP1, CRYBB2, PQBP1, NDP, CRIM1, CRYGC, ZIC2, SH3PXD2B, MAF, TFAP2A, CRYBB1, OTX2, CRYAA, ADAMTSL4
